Cardiovascular morbidity
Homo sapiens, Enrichr library DisGeNET

Set type: genes associated with a disease
Resource: https://www.disgenet.org

Genes (31):
- CDKN2A (cyclin dependent kinase inhibitor 2A)
- MT-CO1 (mitochondrially encoded cytochrome c oxidase I)
- PCSK9 (proprotein convertase subtilisin/kexin type 9)
- NPPA (natriuretic peptide A)
- NOS3 (nitric oxide synthase 3)
- PTGS1 (prostaglandin-endoperoxide synthase 1)
- GH1 (growth hormone 1)
- NPR3 (natriuretic peptide receptor 3)
- LEP (leptin)
- ADM (adrenomedullin)
- MTHFR (methylenetetrahydrofolate reductase)
- SOD1 (superoxide dismutase 1)
- HLA-DRB1 (major histocompatibility complex, class II, DR beta 1)
- TNF (tumor necrosis factor)
- RNASE2 (ribonuclease A family member 2)
- VDR (vitamin D receptor)
- IGF1 (insulin like growth factor 1)
- EEF1A2 (eukaryotic translation elongation factor 1 alpha 2)
- IL10 (interleukin 10)
- ACE (angiotensin I converting enzyme)
- DES (desmin)
- FGFR4 (fibroblast growth factor receptor 4)
- WNK1 (WNK lysine deficient protein kinase 1)
- FABP4 (fatty acid binding protein 4)
- FGF2 (fibroblast growth factor 2)
- REN (renin)
- HPGDS (hematopoietic prostaglandin D synthase)
- CRP (C-reactive protein)
- FGF23 (fibroblast growth factor 23)
- LPA (lipoprotein(a))
- TNFRSF11B (TNF receptor superfamily member 11b)
